# elongin complex

Organism: Xenopus laevis
Source: Gene Ontology annotations
Aspect: cellular component
Evidence codes: IEA electronic annotation

A transcription elongation factor complex that suppresses RNA polymerase II pausing, and may act by promoting proper alignment of the 3'-end of nascent transcripts with the polymerase catalytic site. Consists of a transcriptionally active Elongin A subunit (about 100 kDa) and two smaller Elongin B (about 18 kDa) and Elongin C (about 15 kDa) subunits.

Genes annotated directly (3):
- eloa.L (elongin A L homeolog): part of, IEA
- eloa.S (elongin A S homeolog): part of, IEA
- elob.L (elongin B L homeolog): part of, IEA

Identifier: GO:0070449
Synonyms: elongin (SIII) complex; transcription elongation factor SIII complex; transcription factor B (SIII) complex
Parent terms: is a transcription elongation factor complex
